response to selenium ion
Mus musculus, Gene Ontology annotations

Any process that results in a change in state or activity of a cell or an organism (in terms of movement, secretion, enzyme production, gene expression, etc.) as a result of a stimulus from selenium ion.

Identifier: GO:0010269
Parent terms: is a response to chemical
Aspect: biological process
Evidence codes: IBA biological aspect of ancestor; IDA direct assay; IEA electronic annotation; IMP mutant phenotype; ISO sequence orthology

Genes annotated directly (9):
- Arg1 (arginase, liver): acts upstream of or within, IDA PMID:26644468 | involved in, IEA
- Chil3 (chitinase-like 3): acts upstream of or within, IDA PMID:26644468
- Gpx1 (glutathione peroxidase 1): involved in, IBA; IEA; ISO
- Hpgds (hematopoietic prostaglandin D synthase): acts upstream of or within, IDA PMID:26644468
- Il13 (interleukin 13): acts upstream of or within, IDA PMID:26644468
- Il4 (interleukin 4): acts upstream of or within, IDA PMID:26644468
- Ptgs2 (prostaglandin-endoperoxide synthase 2): acts upstream of or within, IDA PMID:26644468
- Retnla (resistin like alpha): acts upstream of or within, IDA PMID:26644468
- Selenom (selenoprotein M): acts upstream of or within, IMP PMID:23880772

Genes annotated directly: involved in, IEA (5):
Alad, Sod2, Rplp0, Gstt1, Selenop
